Organism: Drosophila melanogaster
Source: FlyBase phenotype annotations (phenotypic class, or the anatomical structure affected)

Genes whose perturbation gives this phenotype (1):
- pnt (pointed): pnt<Δ56> PMID:8244007; pnt<Δ18> PMID:8244007

Phenotype: larval abdominal 1 posterior commissure
Any larval abdominal posterior commissure (FBbt:00001125) that is part of some larval abdominal 1 neuromere (FBbt:00111033).
Identifier: FBbt:00001126
Parent terms: is a larval abdominal posterior commissure; part of larval abdominal 1 neuromere
